Organism: Mus musculus
Source: miEAA, GO Annotations indirect mature

microRNAs (61):
- mmu-let-7b-5p
- mmu-miR-106a-5p
- mmu-miR-10a-5p
- mmu-miR-10b-5p
- mmu-miR-1195
- mmu-miR-1199-5p
- mmu-miR-1251-5p
- mmu-miR-130b-3p
- mmu-miR-132-3p
- mmu-miR-135a-5p
- mmu-miR-136-5p
- mmu-miR-15a-5p
- mmu-miR-16-5p
- mmu-miR-17-5p
- mmu-miR-181a-5p
- mmu-miR-181b-5p
- mmu-miR-1903
- mmu-miR-1933-3p
- mmu-miR-1946a
- mmu-miR-1955-5p
- mmu-miR-19b-3p
- mmu-miR-200b-3p
- mmu-miR-20a-5p
- mmu-miR-210-3p
- mmu-miR-223-3p
- mmu-miR-26a-5p
- mmu-miR-297a-5p
- mmu-miR-298-5p
- mmu-miR-29b-2-5p
- mmu-miR-3065-5p
- mmu-miR-3082-5p
- mmu-miR-3089-5p
- mmu-miR-324-3p
- mmu-miR-329-3p
- mmu-miR-339-5p
- mmu-miR-344d-3p
- mmu-miR-344e-3p
- mmu-miR-344f-3p
- mmu-miR-3473d
- mmu-miR-34a-5p
- mmu-miR-362-3p
- mmu-miR-378a-3p
- mmu-miR-384-3p
- mmu-miR-410-3p
- mmu-miR-425-5p
- mmu-miR-466q
- mmu-miR-541-5p
- mmu-miR-546
- mmu-miR-590-3p
- mmu-miR-665-3p
- mmu-miR-674-5p
- mmu-miR-692
- mmu-miR-706
- mmu-miR-709
- mmu-miR-743a-3p
- mmu-miR-743b-3p
- mmu-miR-7b-5p
- mmu-miR-804
- mmu-miR-876-5p
- mmu-miR-9-5p
- mmu-miR-99a-5p

microRNA set: positive regulation of histone acetylation (GO:0035066)
